Organism: Homo sapiens
Source: miEAA, miRTarBase mature

microRNAs (56):
hsa-miR-548ap-5p, hsa-miR-7113-3p, hsa-miR-548b-5p, hsa-miR-548aq-5p, hsa-miR-548n, hsa-miR-6752-3p, hsa-miR-548c-5p, hsa-miR-548o-5p, hsa-miR-2355-3p, hsa-miR-548bb-5p, hsa-miR-4312, hsa-miR-196a-5p, hsa-miR-204-3p, hsa-miR-548j-5p, hsa-miR-548h-5p, hsa-miR-6836-5p, hsa-miR-6506-5p, hsa-miR-548ak, hsa-miR-559, hsa-miR-3192-5p, hsa-miR-4314, hsa-miR-548ay-5p, hsa-miR-548am-5p, hsa-miR-548a-5p, hsa-miR-92a-3p,
hsa-miR-6132, hsa-miR-324-3p, hsa-miR-132-3p, hsa-miR-92b-3p, hsa-miR-548as-5p, hsa-miR-4646-5p, hsa-miR-3909, hsa-miR-4763-3p, hsa-miR-548ar-5p, hsa-miR-548ad-5p, hsa-miR-548ab, hsa-miR-1207-5p, hsa-miR-4313, hsa-miR-548w, hsa-miR-619-5p, hsa-miR-676-3p, hsa-miR-548au-5p, hsa-miR-3918, hsa-miR-1913, hsa-miR-548i, hsa-miR-4512, hsa-miR-548d-5p, hsa-miR-548ae-5p, hsa-miR-15b-5p, hsa-miR-6749-3p,
hsa-miR-5197-5p, hsa-miR-889-5p, hsa-miR-548y, hsa-miR-32-5p, hsa-miR-320a-3p, hsa-miR-6852-3p

microRNA set: VDAC2
